# prostate small cell carcinoma

Organism: Rattus norvegicus
Source: Rat Genome Database disease ontology annotations
Evidence codes: ISO sequence orthology

Genes annotated directly (1):
- Brca2 (BRCA2, DNA repair associated): ISO from ClinVar

Identifier: DOID:7141
Synonyms: prostate oat cell carcinoma; small cell carcinoma of prostate
Parent terms: is a small cell carcinoma; is a prostate carcinoma
